Organism: Homo sapiens
Source: miEAA, NPInter mature

microRNAs (3):
hsa-miR-379-3p, hsa-miR-3529-5p, hsa-miR-28-3p

microRNA set: NONHSAG002922
